abnormal lung thrombosis
Rattus norvegicus, Rat Genome Database, Mammalian Phenotype annotations

any anomaly in the formation or presence of one or more thrombi within the blood vessel network of the lung

Identifier: MP:0031167
Synonyms: abnormal pulmonary thrombosis
Parent terms: is a abnormal thrombosis

Genes whose perturbation gives this phenotype (1):
- Adamts13 (ADAM metallopeptidase with thrombospondin type 1 motif, 13): PMID:41915891
